microRNA family: miR-129-3p  (seed AGCCCUU)
Species: Homo sapiens
Database: TargetScanHuman 8.0
Description: Members: hsa-miR-129-1-3p AAGCCCUUACCCCAAAAAGUAU; hsa-miR-129-2-3p AAGCCCUUACCCCAAAAAGCAU
Method: default predictions from seed matches in 3' UTRs; a lower score predicts stronger repression

Cumulative weighted context++ score -0.4 or lower (56):
- CCP110 (centriolar coiled-coil protein 110)
- ELOVL2 (ELOVL fatty acid elongase 2)
- FRMD3 (FERM domain containing 3)
- SOX4 (SRY-box transcription factor 4)
- HSPH1 (heat shock protein family H (Hsp110) member 1)
- AKAP3 (A-kinase anchoring protein 3)
- HRK (harakiri, BCL2 interacting protein)
- MAPK3 (mitogen-activated protein kinase 3)
- FRYL (FRY like transcription coactivator)
- LHFPL6 (LHFPL tetraspan subfamily member 6)
- NFATC2IP (nuclear factor of activated T cells 2 interacting protein)
- KLHL13 (kelch like family member 13)
- MEMO1 (mediator of cell motility 1)
- USP13 (ubiquitin specific peptidase 13)
- GRIN2B (glutamate ionotropic receptor NMDA type subunit 2B)
- PPP6C (protein phosphatase 6 catalytic subunit)
- MMP16 (matrix metallopeptidase 16)
- SEC14L1 (SEC14 like lipid binding 1)
- EGLN3 (egl-9 family hypoxia inducible factor 3)
- DOLPP1 (dolichyldiphosphatase 1)
- PRKCE (protein kinase C epsilon)
- CACNA1D (calcium voltage-gated channel subunit alpha1 D)
- PTAR1 (protein prenyltransferase alpha subunit repeat containing 1)
- MPZL1 (myelin protein zero like 1)
- S100Z (S100 calcium binding protein Z)
- SBK1 (SH3 domain binding kinase 1)
- RCAN2 (regulator of calcineurin 2)
- SACK1F (scaffolding CK1 anchoring protein F)
- SPATA2 (spermatogenesis associated 2)
- TLCD5 (TLC domain containing 5)
- BAG3 (BAG cochaperone 3)
- SLC24A2 (solute carrier family 24 member 2)
- KPNA4 (karyopherin subunit alpha 4)
- ZNF200 (zinc finger protein 200)
- PKIA (cAMP-dependent protein kinase inhibitor alpha)
- ZBTB34 (zinc finger and BTB domain containing 34)
- RGS17 (regulator of G protein signaling 17)
- PXMP4 (peroxisomal membrane protein 4)
- ERG28 (ergosterol biosynthesis 28 homolog)
- ZNF225 (zinc finger protein 225)
- TMEM100 (transmembrane protein 100)
- RUBCNL (rubicon like autophagy enhancer)
- STARD4 (StAR related lipid transfer domain containing 4)
- TRIB1 (tribbles pseudokinase 1)
- LHFPL2 (LHFPL tetraspan subfamily member 2)
- FAM220A (family with sequence similarity 220 member A)
- GPRIN2 (G protein regulated inducer of neurite outgrowth 2)
- NUP98 (nucleoporin 98 and 96 precursor)
- GOLM2 (golgi membrane protein 2)
- PIK3IP1 (phosphoinositide-3-kinase interacting protein 1)
- PPM1D (protein phosphatase, Mg2+/Mn2+ dependent 1D)
- DGKI (diacylglycerol kinase iota)
- KLHL20 (kelch like family member 20)
- SCN3B (sodium voltage-gated channel beta subunit 3)
- DYRK3 (dual specificity tyrosine phosphorylation regulated kinase 3)
- RCHY1 (ring finger and CHY zinc finger domain containing 1)

Score from -0.4 to -0.2 (208):
FSD2 ZDHHC20 ANKRD52 YKT6 RYR3 TSNAX PPP1R14C CCNJ TMF1 GSE1 TANC2 SH3RF1 GNA13 SMAD3 PAK2 PREP NFE2L1 ERBIN HECTD1 CPEB1 YES1 SRP9 SLC16A14 ELOVL1 DYNLL2
RPS6KB1 RAP1B SELENOV ZC3H7B DORIP1 FNBP1L GPC1 CA7 MAPT SUFU TET3 ZBTB20 SMUG1 EPHB2 MARF1 ABLIM3 CACFD1 ROBO1 CAMKK2 ABLIM1 PNISR AIF1L TOMM40L MAFG GABRG1
PTPN1 INO80 CACNG8 FAM124A PELI2 SEC63 STX6 HMGCS1 RUNX2 LPAR3 DIXDC1 GABRQ EMX1 TRAF4 FAM117B FAM135B NMNAT2 MEF2A XKR4 OSBPL10 CPSF2 EFNA5 CAMK2N1 FUT9 FZD10
SLC4A4 RAP2A TBC1D22B BTBD7 KIAA1217 ZNF436 E2F5 PERP NAV3 BNIP3L MINAR1 H3-3B NLN STT3B NHSL2 CACNA1E CAMSAP2 PCDH1 IFITM10 NUP58 SEC24C TP53INP2 FUT8 SLITRK2 FLRT2
WEE1 PEX6 TCHP SHISA7 CHRM2 KLHL9 ARAP2 RBFOX3 PRPF39 SYT9 CCNT1 HINT3 SZRD1 VEZT DCUN1D3 PLCXD3 UNK ZNF609 PTGER4 NKAP GPR75 BMPER TRPM7 ST8SIA4 KL
MYEF2 MCFD2 FEM1C PHTF2 ETV5 AKAP5 CALN1 TRPM3 MCU ZNF516 SYT4 SYNGR2 ZBTB38 KLHL28 SUN2 TIAM1 TMEM250 SACS NALF1 MAP2K4 DEDD2 RASAL2 ELOVL6 SHISA6 JPH4
KCNB1 GABRA1 SMIM14 QTMAN YTHDC2 GNPTAB AGPAT4 STEAP2 VAV3 AMMECR1L DLGAP4 MAP3K1 DNAJC14 RNF34 CDC42BPG HOMER2 CDS1 ARPC5L FBXO36 RNF125 DNAJB5 HAS3 DOK4 CDC42EP3 GPR137C
ZNF221 FRS2 XKR7 CEMIP2 NPTN GNAQ FBXO30 FMNL2 BEAN1 LRP6 AHCYL1 CNST CCDC186 BZW1 TMTC1 BORA RCBTB2 DIPK1A SLC48A1 ADD2 SNX6 HPS4 EIF3J BCL2L2 CNTN2
ZNF207 EGLN1 TCF7 GPRIN3 GPD1L FOXB1 MLLT6 TGM6

Score weaker than -0.2, or not scored (250):
SLC25A12, RNF11, CDK1, PTX4, AZIN1, DLGAP2, RANGAP1, DEDD, CACNA1I, GABBR2, KRT222, TTL, POLR1G, LIFR, GPM6B, MED1, BICC1, PAK3, CTIF, ANTXR2, RFX7, STIMATE, MARCHF6, UBXN11, STK4,
KCNJ6, SRGAP2, RIMS3, BMPR2, MAP7, RAB5B, PAXBP1, KDM3B, CEP85L, KIAA0232, ZNF652, PLXNC1, MXD1, NFAT5, CACNA1B, ST6GALNAC5, DCC, CNOT6, DDX50, PURA, ARFGAP2, TOMM20, RAB3GAP2, LUZP1, ZNF451,
CACNB4, TBL3, RALGPS2, CASKIN1, PAG1, TPRG1, CTDSPL2, SMTNL2, TMEM181, HEY1, NUCKS1, PRR30, SH2B1, MIDEAS, WDR26, PAQR3, NABP1, TIMELESS, BAALC, RNF8, NAV2, FTO, PHF21A, AMER2, ADO,
RASGRF2, GMFB, CD34, HNRNPU, UNC5B, PDLIM4, ZBTB44, UBR7, TNPO3, ZNF226, ZBTB43, USP25, SETD1B, ZNF532, MVB12B, ZC3H10, NEK1, RBMS3, UTP25, CNOT6L, MYPN, NFIA, DLG2, TRPS1, NCKAP1,
DUSP16, USP8, OTUD7A, SMC1A, KCNK15, NR3C1, ATXN7L3B, ZNRF3, RHOBTB1, TFDP2, ZNF74, ZNRF2, AGPS, SENP1, POM121C, SHTN1, ATG4B, NBEA, VTI1A, SRPK1, PLEKHA7, DLK1, MARK2, LHX4, E2F3,
TRAF3, MSANTD4, SLC68A1, BIRC6, FBRS, NUMBL, ENTPD7, CTDNEP1, HIPK2, SLC30A1, STXBP5, ELAVL3, C6orf120, SPOCK1, ZNF148, SESTD1, LPGAT1, ADRA2C, SEMA6B, ZNF704, FAF1, TNRC6B, ANKRD12, NR6A1, KLF3,
PLXNA4, BACE1, ACVR2B, NIT1, FUBP1, CLASP1, LIN7A, RIMS1, ABHD13, FAM13B, SRL, LHX6, NACC2, RICTOR, SNX22, GRAMD1B, KLF12, CELF2, ZNF280B, WASF2, NDST4, TMEM64, ACAT2, CIB2, GNAI2,
DSEL, WAC, ITGA11, IL10RA, ZNF423, GUCY1A2, GNRHR, SLAIN2, TMCO1, DMXL1, CBX6, SORL1, TMEM65, PRDM5, FURIN, N4BP1, FAM171B, SPRY4, SPCS3, SYT2, SS18L1, KMT2A, TFAP2B, SMARCC2, CCR1,
CCDC144A, IP6K1, DCAF10, KLHL26, ANKRD33B, MAPK10, GNS, MSI2, PPP1R13B, SIN3A, ZNF784, KCNC3, CREB1, PTPRT, NRP1, TMEM151B, CENPB, USP6, IGFBPL1, PARP1, PTPN3, MRPS25, SPRED1, TAMALIN, GRIN2A,
IGF2BP1, ILDR2, ABCB8, DACT1, DGKH, HIVEP3, BCL7A, TM9SF3, TXLNG, XYLT1, EPS15, VANGL2, NCOA1, FNDC5, NSD1, USP32, GRIN2D, SON, APH1B, SSH3, MYRF, REEP1, ZNF384, TMEM33, SVIP
